Organism: Homo sapiens
Source: miEAA, miRPathDB GO Molecular function mature

microRNAs (22):
hsa-miR-100-5p, hsa-miR-1255a, hsa-miR-1255b-5p, hsa-miR-125a-5p, hsa-miR-126-3p, hsa-miR-132-3p, hsa-miR-155-3p, hsa-miR-15a-5p, hsa-miR-15b-5p, hsa-miR-195-5p, hsa-miR-200b-3p, hsa-miR-200c-3p, hsa-miR-203a-3p, hsa-miR-221-3p, hsa-miR-424-5p, hsa-miR-429, hsa-miR-455-5p, hsa-miR-497-5p, hsa-miR-5008-5p, hsa-miR-550a-3p, hsa-miR-6838-5p, hsa-miR-6859-3p

microRNA set: phosphoprotein binding
